transmembrane transporter activity
Candida tropicalis MYA-3404, Gene Ontology annotations

Enables the transfer of a substance, usually a specific substance or a group of related substances, from one side of a membrane to the other.

Identifier: GO:0022857
Parent terms: is a transporter activity
Child terms with annotated genes: monoatomic ion transmembrane transporter activity (88); carbohydrate transmembrane transporter activity (2); polyol transmembrane transporter activity (1); amino acid transmembrane transporter activity (39); polyamine transmembrane transporter activity (4); nucleobase transmembrane transporter activity (7); heme transmembrane transporter activity (2); efflux transmembrane transporter activity (1); iron chelate transmembrane transporter activity (1); organophosphate ester transmembrane transporter activity (6); alcohol transmembrane transporter activity (2); nucleobase-containing compound transmembrane transporter activity (6); passive transmembrane transporter activity (20); active transmembrane transporter activity (94); macromolecule transmembrane transporter activity (6); oligopeptide transmembrane transporter activity (6); xenobiotic transmembrane transporter activity (7); carboxylic acid transmembrane transporter activity (8); modified amino acid transmembrane transporter activity (1); vitamin transmembrane transporter activity (1); lipid transmembrane transporter activity (1); azole transmembrane transporter activity (3); carbohydrate derivative transmembrane transporter activity (7); sulfur compound transmembrane transporter activity (6); peptide transmembrane transporter activity (1)
Aspect: molecular function
Evidence codes: IEA electronic annotation

Genes annotated directly: enables, IEA (45):
- CNH1 (Cnh1p)
- CTRG_00558 (uncharacterized protein)
- CTRG_00741 (uncharacterized protein)
- CTRG_01165 (sugar porter family MFS transporter)
- CTRG_01648 (sugar porter family MFS transporter)
- CTRG_02506 (sugar porter family MFS transporter)
- CTRG_02514 (sugar porter family MFS transporter)
- CTRG_02628 (uncharacterized protein)
- CTRG_03572 (uncharacterized protein)
- CTRG_03602 (uncharacterized protein)
- CTRG_04303 (uncharacterized protein)
- CTRG_05160 (sugar porter family MFS transporter)
- CTRG_05344 (uncharacterized protein)
- CTRG_05345 (uncharacterized protein)
- CTRG_05346 (uncharacterized protein)
- CTRG_05347 (uncharacterized protein)
- CTRG_05662 (uncharacterized protein)
- CTRG_05663 (uncharacterized protein)
- CTRG_05890 (uncharacterized protein)
- CTRG_06081 (uncharacterized protein)
- CTRG_06084 (uncharacterized protein)
- CTRG_06098 (uncharacterized protein)
- CTRG_06100 (uncharacterized protein)
- CTRG_06249 (sugar porter family MFS transporter)
- CTRG_06250 (uncharacterized protein)
- FGR2 (Fgr2p)
- GIT1 (Git1p)
- HGT10 (glucose-inactivated glycerol proton symporter)
- HGT12 (Hgt12p)
- HGT14 (Hgt14p)
- HGT16 (Hgt16p)
- HGT17 (Hgt17p)
- HGT18 (Hgt18p)
- HGT19 (Hgt19p)
- HGT2 (Hgt2p)
- HGT20 (Hgt20p)
- HGT3 (Hgt3p)
- HGT4 (glucose sensor)
- HGT7 (Hgt7p)
- HGT9 (Hgt9p)
- HXT5 (Hxt5p)
- ITR1 (myo-inositol transporter)
- JEN1 (Jen1p)
- JEN2 (Jen2p)
- PHO84 (phosphate transporter)

Further genes annotated to more specific terms (210):
CTRG_05023, CTRG_03034, ALI1, CAN3, CTRG_03757, CTRG_05689, FTR2, CTRG_05626, YEA4, CTRG_05022, CTRG_00051, PMR1, ZRT1, CCC2, CTRG_02741, TIM44, CTRG_02313, POR1, COX9, CNT, COX6, CDR4, VPH1, CTRG_01205, CTRG_00631,
AAP1, CTRG_04646, CTRG_00040, CTRG_00456, CTRG_01413, CTRG_03775, CTRG_00222, CTRG_02613, CTR1, FRP2, CTRG_06219, PMA1, CTRG_04985, ATP5, CRP1, ENA2, GAP4, VMA4, CAN1, FCY2, ATP4, MEP1, VMA11, FCY24, CTRG_03603,
ATP7, TOM7, CTRG_00007, VMA13, RIP1, GAP2, CTRG_04696, VRG4, VMA8, QCR9, MRS4, TOM40, CTRG_06212, TIM23, CTRG_01398, HNM3, CTRG_03209, ATM1, ATP2, CTRG_05195, CTRG_04098, CTRG_01849, TPO5, CTRG_00951, ALR1,
MRS2, CTRG_03526, CAN2, CTRG_05148, CTRG_00234, CTRG_03955, DAL4, FCY21, CTRG_05841, CTRG_01352, COX4, CTRG_01848, ALP1, CTRG_00090, PHO87, CTRG_01741, CTRG_02046, SNQ2, PXA2, QCR8, GAP1, QCR7, CTRG_02082, HNM4, CTRG_04037,
MDL1, CTRG_05431, CTRG_02609, CTRG_01143, CUP5, CTRG_02400, ZRT2, PHO89, VMA7, CTRG_02616, FCY23, YOR1, CTRG_04499, VCX1, CTRG_01121, FRP1, CTRG_00430, QDR1, GPT1, CTRG_00106, CTRG_06235, CTRG_04987, CTRG_00286, WAL1, CTRG_01409,
FESUR1, CTRG_00638, GAP6, CTRG_05438, DUR3, PXA1, COX5, CTRG_00119, HNM1, GEF2, CTR2, CTRG_00874, CTRG_03676, FTR1, CTRG_05498, CTRG_03204, CCH1, CTRG_03413, TPO4, OPT1, CTRG_03723, OPT7, HIP1, MID1, GAP5,
CTRG_05349, CTRG_00918, CTRG_05872, ARR3, COX8, CTRG_02643, GNP1, CDR2, CTRG_02576, CTRG_02606, CTRG_01910, CTRG_05824, ATP3, CTRG_03659, MNR2, CTRG_05781, CTRG_05726, UGA6, TIM17, CTRG_01411, CTRG_02762, MUP1, HSP30, STV1, MDR1,
CTRG_01125, ATP20, NUP, CTRG_01353, TOK1, TRK1, CTRG_02610, CTRG_04991, CTRG_03683, CTRG_02912, CTRG_05560, COX13, CTRG_05269, LYP1, HST6, ATP16, NGT1, NHX1, PMC1, ATP1, AGP3, HSP31, CTRG_04387, CTRG_02526, CTRG_02211,
UGA4, CTRG_03589, HAK1, MDL2, MEP2, SSY1, CTRG_06184, CTRG_01700, SIT1, SUL2
